Organism: Candida albicans SC5314
Source: Gene Ontology annotations
Aspect: cellular component
Evidence codes: IDA direct assay; IEA electronic annotation

Genes annotated directly (4):
- MYO5 (myosin 5): located in, IEA
- SUR7 (Sur7p): located in, IDA PMID:21115741
- SSO2 (syntaxin): located in, IEA
- FMP45 (Fmp45p): located in, IDA PMID:21115741

Further genes annotated to more specific terms (1):
CWR1

GO term: plasma membrane raft
A membrane raft that is part of the plasma membrane.
Identifier: GO:0044853
Parent terms: is a membrane raft; is a plasma membrane region
Child terms with annotated genes: eisosome membrane domain/MCC (1)
